# Signaling events mediated by HDAC Class III

Organism: Rattus norvegicus
Source: NCI-Nature Pathway Interaction Database, Enrichment Map gene sets
Note: members projected from human orthologs

Genes (19):
- Foxo4 (forkhead box O4)
- Xrcc6 (X-ray repair cross complementing 6)
- Tubb2a (tubulin, beta 2A class IIa)
- Foxo1 (forkhead box O1)
- Sirt3 (sirtuin 3)
- Fhl2 (four and a half LIM domains 2)
- Cdkn1a (cyclin-dependent kinase inhibitor 1A)
- Myod1 (myogenic differentiation 1)
- Mef2d (myocyte enhancer factor 2D)
- Tp53 (tumor protein p53)
- Ppargc1a (PPARG coactivator 1 alpha)
- Crebbp (CREB binding lysine acetyltransferase)
- Hdac4 (histone deacetylase 4)
- Acss1 (acyl-CoA synthetase short-chain family member 1)
- Sirt2 (sirtuin 2)
- Foxo3 (forkhead box O3)
- Acss2 (acyl-CoA synthetase short-chain family member 2)
- Sirt1 (sirtuin 1)
- Bax (BCL2 associated X, apoptosis regulator)
